# type III transforming growth factor beta receptor binding

Organism: Bos taurus
Source: Gene Ontology annotations
Aspect: molecular function
Evidence codes: IEA electronic annotation; ISS sequence or structural similarity

Binding to a type III transforming growth factor beta receptor.

Genes annotated directly (2):
- TGFB1 (transforming growth factor beta 1): enables, IEA; ISS
- TGFB2 (transforming growth factor beta 2): enables, ISS

Identifier: GO:0034714
Synonyms: TGF-beta type III binding; transforming growth factor beta receptor type III binding; type IIII TGF-beta binding
Parent terms: is a transforming growth factor beta receptor binding
